Organism: Drosophila melanogaster
Source: Alliance of Genome Resources curated wild-type expression

Genes expressed here (8):
- amn (amnesiac): (adult stage, in situ reporter) PMID:18395827; (adult stage, in situ reporter) PMID:26627257; 1 more
- CG17646 (uncharacterized protein): (adult stage, in situ reporter) PMID:22807684
- DAT (Dopamine transporter): (adult stage, in situ reporter) PMID:24239353; (adult stage, in situ reporter) PMID:25864636; 10 more
- Ddc (Dopa decarboxylase): (adult stage, in situ reporter) PMID:19837039; (adult stage, in situ reporter) PMID:22807684; 3 more
- dnc (dunce): (adult stage, in situ reporter) PMID:28076795
- fz2 (frizzled 2): (adult stage, immunohistochemistry) PMID:25955970
- Oamb (Octopamine receptor in mushroom bodies): (adult stage, in situ reporter) PMID:25864636; (adult stage, in situ reporter) PMID:25262493; 3 more
- ple (pale): (adult stage, in situ reporter) PMID:19597562; (adult stage, in situ reporter) PMID:34473057; 10 more

Further genes annotated to more specific terms (1):
- fru (fruitless)

Structure: adult dopaminergic PAM neuron
A dopaminergic neuron whose cell body is located in a cluster of approximately 100 cell bodies in the cortex of the anterior inferior medial protocerebrum of the adult brain (Mao and Davis, 2009). There are multiple subtypes, of which most (but not all) target the medial lobe (Li et al., 2020). They all follow a mushroom body commissure to the contralateral mushroom body (Li et al., 2020). They are secondary neurons, with some belonging to the CREa1A (BAMd1A) hemilineage and some belonging to the CREa2A (DALcm1A) hemilineage (Lee et al., 2020; Truman et al., 2023).
Identifier: FBbt:00100214
Synonyms: adult dopaminergic PAM1 neuron; AM cell cluster neuron; PAM; PAM cluster neuron; protocerebral anteriomedial dopaminergic cluster neuron; TH-positive anteriomedial cluster neuron
Parent terms: is a supraesophageal ganglion neuron; is a Notch ON hemilineage secondary neuron; is a adult dopaminergic mushroom body input neuron; part of adult brain
Child terms with annotated genes: dopaminergic PAM neuron 12 (2); dopaminergic PAM neuron 3 (2); dopaminergic PAM neuron 1 (5); dopaminergic PAM neuron 2 (1); dopaminergic PAM neuron 5 (2); dopaminergic PAM neuron 6 (2); dopaminergic PAM neuron 8 (1); dopaminergic PAM neuron 13 (2); dopaminergic PAM neuron 14 (2)
